carotenoid transport (GO:0046867)
Rattus norvegicus, miEAA, GO Annotations indirect mature

microRNAs (3):
- rno-miR-455-5p
- rno-miR-125a-3p
- rno-miR-125a-5p
